# Norum disease

Organism: Homo sapiens
Source: GenCC gene-disease validity submissions

Genes (1):
- LCAT (lecithin-cholesterol acyltransferase): supportive (autosomal recessive, Orphanet) PMID:9162740; strong (autosomal recessive, PanelApp Australia) PMID:6624548 PMID:30720493

Identifier: MONDO:0009515
